Organism: Danio rerio
Source: miRecords validated targets

Validated targets (5):
- cnpy1 (canopy FGF signaling regulator 1): PMID 18454145
- fgf8a (fibroblast growth factor 8a): PMID 18454145
- fgfr1a (fibroblast growth factor receptor 1a): PMID 18454145
- her5 (hairy-related 5): PMID 18454145
- hes4 (hes family bHLH transcription factor 4): PMID 18454145

microRNA: dre-miR-9
